GOBP_REGULATION_OF_MUSCLE_ORGAN_DEVELOPMENT
Homo sapiens, MSigDB 2026.2.Hs, GO biological process

regulation of muscle organ development

Exact source: GO:0048634

Members (31):
MYOD1, RPL3L, WNT3A, SHH, SIRT2, DCANP1, NACA, MYF6, SOX15, ACTN3, MEF2C, FGF3, TWIST1, TIFAB, MRTFB, MTPN, SHOX2, MYOG, NEUROG1, USP19, TGFB1, MYF5, JPH2, BMP4, LMOD3,
SFMBT1, MEGF10, DLL1, CTNNB1, IGF2, FGF8
